Relations of Homo sapiens LINC02875 in curated interaction databases, through Pathway Commons

LINC02875 interacts with APPL2 (IntAct/BioGRID) [PMID 25814554]; DAPK1 (IntAct/BioGRID) [PMID 29513927]; DDX19B (BioGRID) [PMID 33961781]; EHD1 (BioGRID) [PMID 33961781]; FBXW5 (BioGRID) [PMID 33961781]; IMPDH1 (BioGRID) [PMID 26186194]; KDM1A (IntAct/BioGRID) [PMID 23455924]; PRAME (BioGRID) [PMID 33961781]; PRMT6 (IntAct/BioGRID) [PMID 23455924]; RAD51C (BioGRID) [PMID 33961781]; RAD51D (BioGRID) [PMID 33961781]; SH2D2A (IntAct/BioGRID) [PMID 25814554]; SUV39H1 (IntAct/BioGRID) [PMID 23455924]; TRAF2 (IntAct/BioGRID) [PMID 25416956]; XRCC2 (BioGRID) [PMID 33961781]; ZYG11B (BioGRID) [PMID 33961781].